# gamma-tubulin complex

Organism: Homo sapiens
Source: Harmonizome dataset COMPARTMENTS Text-mining Protein Localization Evidence Scores
Set type: cellular component
Association: protein-cellular component associations from automated text-mining of biomedical literature
Measurement: association by text-mining

A multiprotein complex composed of gamma-tubulin and other non-tubulin proteins. Gamma-tubulin complexes are localized to microtubule organizing centers, and play an important role in the nucleation of microtubules. The number and complexity of non-tubulin proteins associated with these complexes varies between species. (Gene Ontology, GO_0000930)

Genes (59):
NEDD1, TUBGCP2, TUBGCP4, HAUS6, PCNT, CNTLN, CDK5RAP2, ELAC1, ELAC2, CEP72, TCP10L3, TCP10L2, CEP192, TUBGCP3, PLK1, KIZ, FIGN, MAP3K4, PGK2, TUBA1A, NINL, TUBE1, TUBD1, TUBG1, MZT2A,
MZT2B, AKAP9, CEP55, NEK9, REXO2, TUBB2A, CEP135, BLOC1S2, TUBB, CLASP2, CPAP, CALM3, CALM2, CALM1, RACGAP1, CAMKK2, MAPRE1, CDK1, DISC1, MAPT, NUP107, NIN, MAP4, NEK2, HTRA1,
NDC80, TPX2, AXIN2, SPAST, XPO1, NME7, MAP2, AXIN1, CLIP1
